GO term: maintenance of lens transparency
Species: Mus musculus
Database: Gene Ontology annotations
Description: A homeostatic process in which the lens is maintained in a highly refractive, transparent state to allow for optimal focusing of light on the retina.
Identifier: GO:0036438
Synonyms: maintenance of ocular lens transparency; preservation of lens transparency
Parent terms: is a tissue homeostasis
Aspect: biological process
Evidence codes: IEA electronic annotation; IMP mutant phenotype; ISO sequence orthology; ISS sequence or structural similarity

Genes annotated directly (8):
- Vps13b (vacuolar protein sorting 13B): involved in, IMP PMID:32915983
- Muc5ac (mucin 5, subtypes A and C, tracheobronchial/gastric): acts upstream of or within, IMP PMID:23272068
- Aldh1a1 (aldehyde dehydrogenase family 1, subfamily A1): involved in, ISS; ISO
- Gcnt2 (glucosaminyl (N-acetyl) transferase 2): involved in, ISO
- Foxc1 (forkhead box C1): involved in, IMP PMID:22171010
- Apbb2 (amyloid beta precursor protein binding family B member 2): involved in, IMP PMID:25757569
- Mip (major intrinsic protein of lens fiber): involved in, ISS; IEA; ISO
- Stk39 (serine/threonine kinase 39): involved in, IMP PMID:25515571
